LARP1B
Homo sapiens, miEAA, miRTarBase mature

microRNAs (3):
- hsa-miR-192-5p
- hsa-miR-215-5p
- hsa-miR-423-3p
